ferroxidase activity (GO:0004322)
Homo sapiens, miEAA, GO Annotations indirect mature

microRNAs (147):
- hsa-let-7a-5p
- hsa-let-7b-5p
- hsa-let-7c-5p
- hsa-let-7d-5p
- hsa-let-7e-5p
- hsa-let-7f-5p
- hsa-let-7g-5p
- hsa-let-7i-5p
- hsa-miR-100-5p
- hsa-miR-1193
- hsa-miR-1224-3p
- hsa-miR-124-3p
- hsa-miR-1252-3p
- hsa-miR-125a-3p
- hsa-miR-1270
- hsa-miR-1304-3p
- hsa-miR-1307-3p
- hsa-miR-145-5p
- hsa-miR-181a-5p
- hsa-miR-181b-5p
- hsa-miR-181c-5p
- hsa-miR-181d-5p
- hsa-miR-1827
- hsa-miR-1908-5p
- hsa-miR-193b-5p
- hsa-miR-199a-3p
- hsa-miR-199b-3p
- hsa-miR-202-3p
- hsa-miR-203a-3p
- hsa-miR-203b-3p
- hsa-miR-2113
- hsa-miR-212-5p
- hsa-miR-222-5p
- hsa-miR-223-5p
- hsa-miR-2681-5p
- hsa-miR-299-3p
- hsa-miR-30a-3p
- hsa-miR-30d-3p
- hsa-miR-30e-3p
- hsa-miR-3129-5p
- hsa-miR-3165
- hsa-miR-342-5p
- hsa-miR-3612
- hsa-miR-3613-3p
- hsa-miR-3662
- hsa-miR-3663-5p
- hsa-miR-3665
- hsa-miR-3671
- hsa-miR-3680-5p
- hsa-miR-369-3p
- hsa-miR-370-5p
- hsa-miR-3714
- hsa-miR-374a-5p
- hsa-miR-374b-5p
- hsa-miR-378a-5p
- hsa-miR-3910
- hsa-miR-3934-5p
- hsa-miR-411-5p
- hsa-miR-4262
- hsa-miR-4284
- hsa-miR-4458
- hsa-miR-449b-3p
- hsa-miR-4500
- hsa-miR-4536-5p
- hsa-miR-4635
- hsa-miR-4638-5p
- hsa-miR-4639-5p
- hsa-miR-4651
- hsa-miR-4664-5p
- hsa-miR-4680-5p
- hsa-miR-4698
- hsa-miR-4726-3p
- hsa-miR-4736
- hsa-miR-4738-3p
- hsa-miR-4740-3p
- hsa-miR-4757-5p
- hsa-miR-4772-3p
- hsa-miR-4777-5p
- hsa-miR-4786-3p
- hsa-miR-489-3p
- hsa-miR-500b-3p
- hsa-miR-5010-3p
- hsa-miR-506-3p
- hsa-miR-514a-3p
- hsa-miR-514b-3p
- hsa-miR-518d-5p
- hsa-miR-518e-5p
- hsa-miR-518f-5p
- hsa-miR-519a-5p
- hsa-miR-519b-5p
- hsa-miR-519c-5p
- hsa-miR-519d-5p
- hsa-miR-520c-5p
- hsa-miR-522-3p
- hsa-miR-522-5p
- hsa-miR-523-5p
- hsa-miR-526a-5p
- hsa-miR-545-5p
- hsa-miR-548c-3p
- hsa-miR-559
- hsa-miR-5591-3p
- hsa-miR-5692b
- hsa-miR-5692c
- hsa-miR-589-5p
- hsa-miR-607
- hsa-miR-608
- hsa-miR-6082
- hsa-miR-6131
- hsa-miR-619-5p
- hsa-miR-620
- hsa-miR-624-3p
- hsa-miR-640
- hsa-miR-650
- hsa-miR-6506-5p
- hsa-miR-6508-5p
- hsa-miR-658
- hsa-miR-663a
- hsa-miR-668-3p
- hsa-miR-6737-5p
- hsa-miR-6741-3p
- hsa-miR-6742-5p
- hsa-miR-6744-3p
- hsa-miR-6747-5p
- hsa-miR-6778-3p
- hsa-miR-6787-5p
- hsa-miR-6790-3p
- hsa-miR-6808-5p
- hsa-miR-6812-5p
- hsa-miR-6813-3p
- hsa-miR-6819-5p
- hsa-miR-6821-3p
- hsa-miR-6866-5p
- hsa-miR-6878-3p
- hsa-miR-6890-3p
- hsa-miR-6893-5p
- hsa-miR-7153-3p
- hsa-miR-7158-3p
- hsa-miR-764
- hsa-miR-8056
- hsa-miR-8063
- hsa-miR-8066
- hsa-miR-8067
- hsa-miR-873-3p
- hsa-miR-935
- hsa-miR-936
- hsa-miR-940
- hsa-miR-98-5p
